Organism: Homo sapiens
Source: miEAA, miRWalk GO mature

microRNAs (4):
hsa-miR-335-5p hsa-let-7a-5p hsa-miR-631 hsa-miR-7-5p

microRNA set: GO0009308 amine metabolic process
